Organism: Escherichia coli K-12
Source: Gene Ontology annotations
Aspect: biological process
Evidence codes: IEA electronic annotation

Genes annotated directly (2):
- hscB: involved in, IEA
- iscS (cysteine desulfurase IscS): involved in, IEA

GO term: [2Fe-2S] cluster assembly
The incorporation of two iron atoms and two sulfur atoms into an iron-sulfur cluster.
Identifier: GO:0044571
Synonyms: 2Fe-2S cluster assembly
Parent terms: is a iron-sulfur cluster assembly
